GO term: regulation of granulocyte chemotaxis
Species: Macaca mulatta
Database: Gene Ontology annotations
Description: Any process that modulates the rate, frequency or extent of granulocyte chemotaxis. Granulocyte chemotaxis is the movement of a granulocyte in response to an external stimulus.
Identifier: GO:0071622
Parent terms: is a regulation of leukocyte chemotaxis
Regulates: regulates granulocyte chemotaxis
Child terms with annotated genes: positive regulation of macrophage chemotaxis (14); negative regulation of granulocyte chemotaxis (4); positive regulation of granulocyte chemotaxis (20); regulation of neutrophil chemotaxis (26); regulation of eosinophil chemotaxis (1)
Aspect: biological process
Evidence codes: IBA biological aspect of ancestor; IEA electronic annotation

Genes annotated directly (1):
- CAMK1D (calcium/calmodulin dependent protein kinase ID): involved in, IBA; IEA

Further genes annotated to more specific terms (37):
RAC2 CCL5 MSTN CCL19 MDK THBS4 DPP4 RAC1 CCR7 JAM3 CD74 C1QBP CCL21 AKIRIN1 CXCL17 MAPK3 TNFSF18 C5AR2 CMKLR1 IL23A MPP1 CSF1 C3AR1 BST1 C5AR1
TNFAIP6 A0A5F7ZLK6 PERP DAPK2 DNM1L TRPV4 NCKAP1L SLIT2 MCU RARRES2 MOSPD2 MAPK1
